microRNA set: GO0005663 dna replication factor c complex
Species: Homo sapiens
Database: miEAA, miRWalk GO mature

microRNAs (17):
hsa-miR-1-3p, hsa-miR-124-3p, hsa-miR-149-5p, hsa-miR-18a-5p, hsa-miR-192-5p, hsa-miR-193b-3p, hsa-miR-196a-5p, hsa-miR-20a-5p, hsa-miR-215-5p, hsa-miR-222-3p, hsa-miR-24-3p, hsa-miR-26b-5p, hsa-miR-30a-5p, hsa-miR-324-3p, hsa-miR-339-5p, hsa-miR-615-3p, hsa-miR-93-5p
